Set: PMC10969083__F5
Species: Homo sapiens
Database: Harmonizome dataset PFOCR Pathway Figure Associations 2024
Description: Low-Salt Diet Regulates the Metabolic and Signal Transduction Genomic Fabrics, and Remodels the Cardiac Normal and Chronic Pathological Pathways (Pathway Figure Optical Character Recognition, )
Study: PMC10969083
Link: https://pfocr.wikipathways.org/figures/PMC10969083__F5.html
Set type: pathway
Association: protein-pathway associations extracted from figures in published literature
Measurement: association by literature curation

Genes (40):
ACTB ADCY4 ADRB1 AGT ATP2A1 ATP2A2 ATP2A3 CACNA2D1 CACNA2D3 CACNB2 CACNB3 CACNB4 CACNG2 CACNG8 DES DMD EMD GNAS LAMA2 LMNA MYB MYBPC3 MYH6 MYH7 PLN
PRKACA PRKACB RYR2 SLC8A2 SLC8A3 TGFB2 TGFB3 TGFBI TNF TNNI3 TNNT2 TPM1 TPM2 TPM3 TTN
